Organism: Homo sapiens
Source: ChEA3, GTEx co-expression library
Content: the 300 genes whose expression follows the factor's most closely across GTEx samples

Co-expressed genes (300):
FERMT2, SGCB, UBE2Q2, RAB23, BAG2, FAT4, MSRB3, PARVA, DIP2C, KATNAL1, FAM20B, SEC23A, AIDA, NFYB, GJC1, VCL, SYDE1, AFAP1, JCAD, CC2D2A, CORO1C, RASSF8, PARD3B, LAMC1, TOR1AIP1,
TEAD1, CZIB, BMPR1A, DNAJC13, TWSG1, FGF2, SETD7, ANO6, AXL, KANK2, TGFB1I1, CALD1, ZNF354C, CRTAP, SORBS1, WWTR1, ITGB1, ZNF639, CLMP, STX2, CLIC4, LAYN, EFEMP2, COASY, TAB2,
LAMA4, ENAH, ZNF501, DDR2, SEMA3C, KCNMA1, MBNL1, ARRDC1, TBC1D1, LRCH2, MRGPRF, PDZRN3, SPART, DIXDC1, KLHL20, COL5A2, RAP1A, PCDHGB7, LIMS2, ARMCX1, ILK, PPP1R12B, MPDZ, TCF12, COL6A2,
PXDN, ZNF322, ACTN1, PRICKLE2, ADH5, AP1B1, SPEG, PALLD, CACNA1C, SPOP, PDLIM7, MYLK, EML1, RASSF7, NPR2, MAPK13, VAMP8, COPZ2, PKD2, SERTAD4-AS1, EHD2, TMEM47, FBXL7, PPP1R12A, FSTL1,
ZFHX4, STON1, COL6A1, HCG11, LATS2, KLHL23, CSPG4, MARK2, SVIL, CAPZA2, CAVIN1, MBD5, AKT3, PRSS23, LYPLA2, HYCC1, EMILIN1, REEP3, ELMO3, MBNL1-AS1, PCNP, COQ4, PCDHGA4, HAND2, KITLG,
MYOCD, MAP3K20, CALU, HSPG2, TSTD1, SLMAP, VEZF1, KIF7, GPR21, PGAP2, KCNQ4, TMTC1, METTL24, LPP, PABPC5, TLN1, CYP2U1, PCDH18, NSRP1, SRF, KDF1, CHURC1, GINM1, RNF43, MXRA7,
LAMC1-AS1, SMTN, ATP2B4, DPYSL3, KCNMB1, F11R, PRKD1, RRAS, BMI1, SACS, SYNPO2, SSPN, NRP2, PSD4, ESYT2, OPN1SW, ACVR1, MARVELD1, FKBP7, HAND2-AS1, RWDD1, JAM3, PTBP2, ABL1, KCTD10,
MTG1, REV3L, RECK, KLF12, TSTD3P, ZBTB38, EEF1AKMT1, PRKG1, TRAPPC14, PRIMPOL, SYTL1, POLR2M, SELENOM, MEN1, NID1, SOCS5, PRUNE2, ITGA1, KIF13A, AP1G2, GAS6-DT, LMOD1, CSRP1, PDE5A, CDS1,
ABCC9, CNN1, STXBP4, RNF44, FBXL22, GUCY1A1, MYH11, PRR16, SGCE, CASP8AP2, FOXP2, KIRREL1, PCDHGA7, PRXL2C, LGALS1, CRIM1, CDC42BPG, ROCK1, PGM5, DSEL, DCHS1, PCDHGB3, MRGPRF-AS1, SH2D3A, POGLUT3,
ANTXR2, SH3BGRL, CTF1, POGLUT2, COL5A1, EOGT, TNFSF12, IPO7, OLFML3, BAZ1B, TSPAN2, SMARCE1, VGLL3, ESRP2, NEGR1, MAGI2-AS3, SBDS, CDC73, PRRG2, IFNLR1, SYNM, CRB3, ZCCHC24, DTWD1, PDZRN4,
OSTM1, OSBPL2, HOOK1, LARGE2, GSTO2, TSEN54, RAD9A, HDAC9, FHL1, MYL9, TMEM238, CALHM5, CAV1, APH1A, CDC42EP3, ZMYND11, SSC5D, ANGPTL1, ANGPT1, CFL2, AP1M2, ARHGEF25, SLC4A7, GALNT3, HECTD2,
TMEM200B, CSDE1, NHSL3, DNM3OS, DMD, C5orf24, IRAG1, ZBTB8A, KLHL42, RSU1, COL4A2, SYDE2, SETBP1, DBN1, PBX1, NXN, MYADM, LSR, TNS1, SPIN2B, RSF1, ADAMTSL1, RHOQ, CPXM2, TGFBR1

Transcription factor: ZEB1 (zinc finger E-box binding homeobox 1)
